GO term: endoribonuclease complex
Species: Danio rerio
Database: Gene Ontology annotations
Description: A protein complex which is capable of endoribonuclease activity.
Identifier: GO:1902555
Parent terms: is a endonuclease complex
Child terms with annotated genes: ribonuclease MRP complex (6); tRNA-intron endonuclease complex (2); ribonuclease P complex (5); RISC-loading complex (3); Las1 complex (1); rixosome complex (1); ribonuclease III complex (1)
Aspect: cellular component
Evidence codes: IEA electronic annotation

Genes annotated directly (1):
- rpp14 (ribonuclease P/MRP 14 subunit): part of, IEA

Further genes annotated to more specific terms (15):
- clp1 (cleavage factor polyribonucleotide kinase subunit 1)
- dgcr8 (DGCR8 microprocessor complex subunit)
- dicer1 (dicer 1, ribonuclease III)
- las1l (LAS1 like ribosome biogenesis factor)
- pop1 (POP1 homolog, ribonuclease P/MRP subunit)
- pop5 (POP5 homolog, ribonuclease P/MRP subunit)
- prkra (protein kinase, interferon-inducible double stranded RNA dependent activator)
- prorp (protein only RNase P catalytic subunit)
- rmp64 (ribonuclease MRP subunit p64)
- rpp25a (ribonuclease P/MRP subunit p25, a)
- rpp25b (ribonuclease P/MRP subunit p25, b)
- rpp38 (ribonuclease P/MRP 38 subunit)
- tarbp2 (TAR (HIV) RNA binding protein 2)
- tsen34 (TSEN34 tRNA splicing endonuclease subunit)
- wdr18 (WD repeat domain 18)
